Organism: Homo sapiens
Source: miEAA, NPInter mature

microRNAs (6):
hsa-miR-1271-3p, hsa-miR-182-3p, hsa-miR-485-3p, hsa-miR-6884-5p, hsa-miR-760, hsa-miR-96-5p

microRNA set: NONHSAG052148
